Organism: Bos taurus
Source: Gene Ontology annotations
Aspect: biological process
Evidence codes: IEA electronic annotation

Genes annotated directly (1):
- SAPCD2 (suppressor APC domain containing 2): involved in, IEA

GO term: negative regulation of protein localization to cell cortex
Any process that stops, prevents or reduces the frequency, rate or extent of protein localization to cell cortex.
Identifier: GO:1904777
Synonyms: down regulation of protein localisation to cell cortex; down regulation of protein localization to cell cortex; down-regulation of protein localisation to cell cortex; down-regulation of protein localization to cell cortex; downregulation of protein localisation to cell cortex; downregulation of protein localization to cell cortex
Parent terms: is a negative regulation of protein localization to cell periphery; is a regulation of protein localization to cell cortex
Regulates: negatively regulates protein localization to cell cortex
